Transcription factor: ZNF229 (zinc finger protein 229)
Species: Homo sapiens
Database: ChEA3 tissue library, osteoblast
Content: genes co-expressed with the factor in samples of this tissue

Co-expressed genes (300):
ZNF528, SERINC3, GALNT11, WDR26, GNS, TK2, EIF2AK3, EXOC6B, MFSD11, GNPTAB, GPR137B, DORIP1, FANK1, ANKRD42, GS1-124K5.10, SLC46A1, DNAJC16, ATOSA, TMEM127, ERCC5, LONP2, ATP2C1, DIPK1A, EVI5, ASAH1,
MED23, VPS41, ATRN, PCYOX1, ZFP28, TGOLN2, PKD2, NT5C1B, PDCD6IP, SCARB2, ZNF132, GIT2, ATP6V0A1, EDEM3, HEATR5B, CMTM4, RELCH, CTSO, ANKIB1, PRKAR1A, SAMD8, SECISBP2L, EPG5, SEL1L, NCSTN,
ZNF439, EFCAB14, SAMD9L, STAT1, CPD, CERT1, SLC17A5, TSC1, TUT7, KLHL36, FUCA1, ZNF607, DHX32, IGF2R, PCNX4, EXT2, ZNF224, FKBP9, EPDR1, DCAF6, KIF16B, BRAF, DCAF5, ZNF160, SLC11A2,
ZNF175, GOLM2, WDR37, KLC1, ITFG1, MTMR3, MFSD1, ZBTB40, CYLD, TEP1, ZNF841, DSTYK, CHPF2, ZNF578, CIPC, OSBPL2, STRIP1, MANBA, JHY, MMAA, CPED1, CLDN12, ZNF135, SLC9A6, CTD-2245F17.3,
VPS53, TRAPPC10, GPATCH2L, TP53BP1, ITSN2, EVC, LAMP2, AL513122.1, CLCC1, HFE, GOLGB1, OSBPL8, LNPEP, KIAA0319L, ZNF234, ATP6V1A, KRIT1, LRRC37A16P, PIGN, BBX, PPFIA1, ATP9A, FAM3C, SCAMP1, ZNF671,
RMDN2, CYP2E1, NAPEPLD, UBR3, CFAP206, IDS, ZNF514, FBXL17, ANO10, EXD2, SETD7, EFR3A, TP53INP1, ZNF763, CYB561D1, AGO4, PRRG1, PLA2G12A, ZKSCAN8, SH3GL1P1, VPS26C, MAN2B2, MAP1A, TAB3, ZMYM6,
ARID4A, UBR2, ZNF75D, LRRC37A3, ZNF287, ZKSCAN1, RAB3GAP2, HTR7P1, RNF146, OSTM1, TMED10, NALF1, WDFY3, ATP13A3, ATP6AP2, LMLN, NFAT5, THBS1, KATNIP, TIGD6, BRD10, FAT1, TLR1, ABCA2, ZFP3,
MR1, ARFGEF1, ATP10D, EEA1, BTRC, ZNF329, ACOX2, HS2ST1, FAM231D, AP1G1, DNAAF9, LMF1, CDC14B, EXOC8, HPS5, GLS, IQSEC1, KIAA1671, GON4L, DOP1A, STT3B, TMEM248, TM9SF3, KLHL27, SNPH,
CDC50A, PTPRM, CPEB4, EIF4G3, SUDS3, TMEM47, ALS2, NBEA, SLC39A6, MTM1, SLC30A4, PRNP, HHIPL1, PTPN21, KIF13A, SH3BP5, IFNAR1, CRIM1, SERINC1, PSEN1, FAM13B, TRPC1, PCDHGA4, ACAD11, AKAP9,
RNF103, ZC3H11A, NBPF12, TMEM178B, AFF4, LCA5, MPDZ, NDFIP2, SLC9A7, NLRP10, MON2, CPNE3, MAP9, SLC39A10, FNDC3B, ARID4B, TCAF1, KIDINS220, KIRREL1, ANKRD6, SLC33A1, ZNF44, RALGAPB, LRP10, RUFY3,
PARP4, CYB5R1, CMTR2, GCC2, DNAJC13, ARMCX4, JKAMP, USP35, GPBP1L1, CHIC1, MAN1A2, VNN1, ZFC3H1, ITGB5, RP11-632K20.7, AF011889.5, ARHGEF10L, ZNF432, ZNF248, HECTD4, ZFYVE28, PTPRK, ZNF615, COX7A1, DEPTOR,
RNF6, ZNF570, ENPP4, TWSG1, CYB561A3, MAP4K3, SNX19, PIK3R4, TM9SF2, KIFAP3, RNF11, CTTN, SARAF, ZNF12, ADAM17, PLBD2, SPIN3, PCNX1, VPS39, GALC, IQCE, PIGV, CCDC93, ATP11B, TRAPPC11
